# generalized epilepsy with febrile seizures plus 10

Organism: Mus musculus
Source: Alliance of Genome Resources disease annotations
Evidence codes: IEA electronic annotation

A generalized epilepsy with febrile seizures plus that has material basis in heterozygous mutation in HCN1 on chromosome 5p12.

Associated genes (1):
- Hcn1 (hyperpolarization activated cyclic nucleotide gated potassium channel 1): implicated via orthology, IEA based on HCN1 (Hsa)

Identifier: DOID:0111296
Synonyms: GEFS+10; GEFS+, type 10; GEFSP10; generalised epilepsy with febrile seizures plus 10; generalised epilepsy with febrile seizures plus type 10; generalized epilepsy with febrile seizures plus, type 10
Parent terms: is a generalized epilepsy with febrile seizures plus
